# heparan sulfate proteoglycan biosynthetic process (GO:0015012)

Organism: Caenorhabditis elegans
Source: WormEnrichr library GO Biological Process 2018
Set type: genes annotated to a Gene Ontology biological process

Genes (10):
sqv-3, hse-5, rib-2, hst-3.2, sqv-7, rib-1, hst-2, hst-6, hst-3.1, sul-1
